Organism: Mus musculus
Source: Alliance of Genome Resources disease annotations
Evidence codes: IEA electronic annotation

Associated genes (1):
- Aspm (abnormal spindle microtubule assembly): implicated via orthology, IEA based on ASPM (Hsa); IEA based on ASPM (Hsa), asp (Dme)

Disease: primary autosomal recessive microcephaly 5
A primary autosomal recessive microcephaly that has material basis in homozygous or compound heterozygous mutation in the ASPM gene on chromosome 1q31.
Identifier: DOID:0070280
Synonyms: MCPH5
Parent terms: is a autosomal recessive primary microcephaly
